Organism: Mus musculus
Source: Gene Ontology annotations
Aspect: biological process
Evidence codes: IBA biological aspect of ancestor; IDA direct assay; IEA electronic annotation; IMP mutant phenotype; ISO sequence orthology; ISS sequence or structural similarity; NAS non-traceable author statement

Genes annotated directly (13):
- Astn1 (astrotactin 1): acts upstream of or within, IDA PMID:8602532 | involved in, IBA
- Astn2 (astrotactin 2): involved in, IBA
- Cdk5r1 (cyclin dependent kinase 5, regulatory subunit 1): involved in, IMP PMID:10753743
- Icam5 (intercellular adhesion molecule 5, telencephalin): involved in, ISS; ISO; IEA
- Itgal (integrin alpha L): involved in, IEA; ISO
- Itgb2 (integrin beta 2): involved in, ISO
- Itgb2l (integrin beta 2-like): involved in, ISO
- Nlgn1 (neuroligin 1): involved in, IDA PMID:12796785; NAS PMID:16242404; ISO
- Nlgn2 (neuroligin 2): involved in, ISS; ISO; IEA
- Nlgn3 (neuroligin 3): involved in, ISS; IBA; ISO
- Nrxn1 (neurexin I): involved in, IDA PMID:12796785; NAS PMID:16242404
- Ret (ret proto-oncogene): involved in, IDA (has participant Cdh2) PMID:21357690; IEA; ISO
- Tnr (tenascin R): acts upstream of or within, IMP PMID:15034584

Complexes and other annotated entities (2):
- NLGN1(+SSA+SSB) - NRXN1-beta(-SS4) complex: involved in, NAS PMID:16242404
- NLGN1(-SSA-SSB) - NRXN1-beta(-SS4) complex: involved in, NAS PMID:16242404

GO term: neuron cell-cell adhesion
The attachment of a neuron to another cell via adhesion molecules.
Identifier: GO:0007158
Synonyms: neuron adhesion; neuronal cell adhesion
Parent terms: is a cell-cell adhesion
